Disease: trypanosomiasis
Species: Drosophila melanogaster
Database: Alliance of Genome Resources disease annotations
Description: A parasitic protozoa infectious disease that involves infection caused by parasitic protozoan of the genus Trypanosoma in animals and humans.
Identifier: DOID:10113
Synonyms: Trypanosomiases
Parent terms: is a parasitic protozoa infectious disease; is a Euglenozoa Infections
Child terms with annotated genes: sleeping sickness (3); Chagas disease (3)
Evidence codes: IEA electronic annotation

Associated genes (2):
- Mcr (Macroglobulin complement-related): marker via orthology, IEA based on A2m (Rno)
- Ace (Acetylcholine esterase): marker via orthology, IEA based on Bche (Rno)

Further genes annotated to more specific terms (6):
kay Hsp110 CG8112 mAChR-A Nos PIG-B
